polycystic kidney disease
Danio rerio, Alliance of Genome Resources disease annotations

A cystic kidney disease that is characterized by the growth of fluid-filled cysts in the kidneys that reduces kidney function and may lead to kidney failure.

Identifier: DOID:0080322
Synonyms: polycystic kidney; polycystic kidney diseases; polycystic kidneys; polycystic renal disease; polycystic renal diseases
Parent terms: is a cystic kidney disease; is a Multiple Abnormalities
Child terms with annotated genes: Meckel syndrome 1 (1); Meckel syndrome 2 (1); Meckel syndrome 3 (1); Meckel syndrome 4 (1); Meckel syndrome 5 (1); Meckel syndrome 6 (1); Meckel syndrome 13 (2); autosomal recessive polycystic kidney disease (32); autosomal dominant polycystic kidney disease (47)
Evidence codes: IEA electronic annotation; TAS traceable author statement

Associated genes (45):
- ptgs2b (prostaglandin-endoperoxide synthase 2b): implicated via orthology, IEA based on Ptgs2 (Rno)
- ptgs2a (prostaglandin-endoperoxide synthase 2a): implicated via orthology, IEA based on Ptgs2 (Rno)
- ctsh (cathepsin H): marker via orthology, IEA based on Ctsh (Rno)
- hsd17b3 (hydroxysteroid 17-beta dehydrogenase 3): implicated via orthology, IEA based on IFA38 (Sce)
- hdac6 (histone deacetylase 6): implicated via orthology, IEA based on Hdac6 (Rno)
- hif1aa (hypoxia inducible factor 1 subunit alpha a): marker via orthology, IEA based on Hif1a (Rno)
- ctsbb (cathepsin Bb): marker via orthology, IEA based on Ctsb (Rno)
- ctsba (cathepsin Ba): marker via orthology, IEA based on Ctsb (Rno)
- dll4 (delta like canonical Notch ligand 4): marker via orthology, IEA based on Dll4 (Rno)
- atf1 (activating transcription factor 1): marker via orthology, IEA based on Atf1 (Rno)
- ift172 (intraflagellar transport 172): implicated, TAS (hi2211Tg) PMID:19966229
- agt (angiotensinogen): implicated via orthology, IEA based on Agt (Rno)
- gnas (GNAS complex locus): marker via orthology, IEA based on Gnas (Rno)
- mtor (mechanistic target of rapamycin kinase): marker via orthology, IEA based on Mtor (Rno)
- ptgs1 (prostaglandin-endoperoxide synthase 1): marker via orthology, IEA based on Ptgs1 (Rno)
- epas1a (endothelial PAS domain protein 1a): marker via orthology, IEA based on Epas1 (Rno)
- pkd2 (polycystic kidney disease 2): implicated via orthology, IEA based on PKD2 (Hsa) | implicated, TAS (hi4166Tg) PMID:19966229; TAS PMID:19966229; TAS PMID:32159259
- mycb (MYC proto-oncogene, bHLH transcription factor b): marker via orthology, IEA based on Myc (Rno)
- ptmab (prothymosin alpha b): implicated via orthology, IEA based on Ptma (Mmu)
- hsdl1 (hydroxysteroid dehydrogenase like 1): implicated via orthology, IEA based on IFA38 (Sce)
- xylt2 (xylosyltransferase II): implicated via orthology, IEA based on Xylt2 (Mmu)
- sod1 (superoxide dismutase 1, soluble): marker via orthology, IEA based on Sod1 (Rno)
- kif3a (kinesin family member 3A): implicated via orthology, IEA based on Kif3a (Mmu)
- myca (MYC proto-oncogene, bHLH transcription factor a): marker via orthology, IEA based on Myc (Rno)
- anks6 (ankyrin repeat and sterile alpha motif domain containing 6): implicated via orthology, IEA based on Anks6 (Rno)
- becn1 (beclin 1, autophagy related): marker via orthology, IEA based on Becn1 (Rno)
- pkd1a (polycystic kidney disease 1a): implicated via orthology, IEA based on Pkd1 (Rno)
- pla2g4ab (phospholipase A2, group IVAb (cytosolic, calcium-dependent)): marker via orthology, IEA based on Pla2g4a (Rno)
- ganabb (glucosidase II alpha subunit b): implicated via orthology, IEA based on GANAB (Hsa)
- gpbar1 (G protein-coupled bile acid receptor 1): marker via orthology, IEA based on Gpbar1 (Rno)
- tncb (tenascin Cb): marker via orthology, IEA based on Tnc (Rno)
- pparg (peroxisome proliferator-activated receptor gamma): implicated via orthology, IEA based on Pparg (Rno)
- ganaba (glucosidase II alpha subunit a): implicated via orthology, IEA based on GANAB (Hsa)
- epas1b (endothelial PAS domain protein 1b): marker via orthology, IEA based on Epas1 (Rno)
- ptmaa (prothymosin alpha a): implicated via orthology, IEA based on Ptma (Mmu)
- bfb (complement component bfb): marker via orthology, IEA based on Cfb (Rno)
- hsd17b12a (hydroxysteroid 17-beta dehydrogenase 12a): implicated via orthology, IEA based on IFA38 (Sce)
- hsd20b2 (hydroxysteroid (20-beta) dehydrogenase 2): implicated via orthology, IEA based on IFA38 (Sce)
- cfbl (complement factor b, like): marker via orthology, IEA based on Cfb (Rno)
- hif1ab (hypoxia inducible factor 1 subunit alpha b): marker via orthology, IEA based on Hif1a (Rno)
- bglapl (bone gamma-carboxyglutamate (gla) protein, like): marker via orthology, IEA based on Bglap (Rno)
- pla2g4aa (phospholipase A2, group IVAa (cytosolic, calcium-dependent)): marker via orthology, IEA based on Pla2g4a (Rno)
- tulp3 (TUB like protein 3): implicated via orthology, IEA based on Tulp3 (Mmu)
- tnca (tenascin Ca): marker via orthology, IEA based on Tnc (Rno)
- hsd17b12b (hydroxysteroid 17-beta dehydrogenase 12b): implicated via orthology, IEA based on IFA38 (Sce)

Further genes annotated to more specific terms (68):
- akt1 (AKT serine/threonine kinase 1)
- alg5 (ALG5 dolichyl-phosphate beta-glucosyltransferase)
- alg9 (ALG9 alpha-1,2-mannosyltransferase)
- angpt2a (angiopoietin 2a)
- aqp1a.1 (aquaporin 1 (Colton blood group) a, tandem duplicate 1)
- aqp1a.2 (aquaporin 1 (Colton blood group) a, tandem duplicate 2)
- arl3b (ARF like GTPase 3b)
- bicc1a (BicC family RNA binding protein 1a)
- bicc1b (BicC family RNA binding protein 1b)
- bicc2 (bicaudal C homolog 2)
- c3a.1 (complement C3a, tandem duplicate 1)
- c3a.2 (complement C3a, tandem duplicate 2)
- c3a.3 (complement C3a, tandem duplicate 3)
- c3a.4 (complement C3a, tandem duplicate 4)
- c3a.6 (complement C3a, tandem duplicate 6)
- c3b.1 (complement C3b, tandem duplicate 1)
- c3b.2 (complement C3b, tandem duplicate 2)
- c9 (complement C9)
- cc2d2a (coiled-coil and C2 domain containing 2A)
- cdkn1a (cyclin dependent kinase inhibitor 1A)
- cep290 (centrosomal protein 290)
- cfb (complement factor B)
- cftr (CF transmembrane conductance regulator)
- dnaaf1 (dynein axonemal assembly factor 1)
- dnajb11 (DnaJ heat shock protein family (Hsp40) member B11)
- dzip1l (DAZ interacting zinc finger protein 1 like)
- edn1 (endothelin 1)
- elna (elastin a)
- flncb (filamin C, gamma b (actin binding protein 280))
- fosaa (Fos proto-oncogene, AP-1 transcription factor subunit a)
- fosab (Fos proto-oncogene, AP-1 transcription factor subunit b)
- gfer (growth factor, augmenter of liver regeneration (ERV1 homolog, S. cerevisiae))
- ift140 (intraflagellar transport 140 homolog (Chlamydomonas))
- ift88 (intraflagellar transport 88 homolog)
- il1fma (interleukin-1 family member A)
- itga8 (integrin subunit alpha 8)
- kif28 (kinesin family member 28)
- lats1 (large tumor suppressor kinase 1)
- lrp2a (low density lipoprotein receptor-related protein 2a)
- lrp5 (low density lipoprotein receptor-related protein 5)
- mks1 (MKS transition zone complex subunit 1)
- mmp9 (matrix metallopeptidase 9)
- nek1 (NIMA-related kinase 1)
- nek8 (NIMA-related kinase 8)
- nphp3 (nephronophthisis 3)
- panx1a (pannexin 1a)
- pik3ca (phosphatidylinositol-4,5-bisphosphate 3-kinase, catalytic subunit alpha)
- pitx2 (paired-like homeodomain 2)
- pkd1b (polycystic kidney disease 1b)
- pkd1l2a (polycystic kidney disease 1 like 2a)
- pkd1l2b (polycystic kidney disease 1 like 2b)
- pkd2l1 (polycystic kidney disease 2-like 1)
- rpgrip1l (RPGRIP1 like)
- rps6kb1a (ribosomal protein S6 kinase B1a)
- rps6kb1b (ribosomal protein S6 kinase B1b)
- sclt1 (sodium channel and clathrin linker 1)
- serping1 (serpin peptidase inhibitor, clade G (C1 inhibitor), member 1)
- slc34a1b (solute carrier family 34 member 1b)
- slc4a2a (solute carrier family 4 member 2a)
- slc4a2b (solute carrier family 4 member 2b)
- spp1 (secreted phosphoprotein 1)
- stat6 (signal transducer and activator of transcription 6, interleukin-4 induced)
- tmem107 (transmembrane protein 107)
- tmem107l (transmembrane protein 107 like)
- tmem216 (transmembrane protein 216)
- tmem67 (transmembrane protein 67)
- tsc1a (TSC complex subunit 1a)
- tsc1b (TSC complex subunit 1b)
